# spliceosome

Organism: Homo sapiens
Source: Harmonizome dataset GeneRIF Biological Term Annotations
Set type: biological term
Association: gene-biological term associations from literature-supported statements describing functions of genes
Measurement: association by literature curation

Any of a series of ribonucleoprotein complexes that contain RNA and small nuclear ribonucleoproteins (snRNPs), and are formed sequentially during the splicing of a messenger RNA primary transcript to excise an intron. (Gene Ontology, GO_0005681)

Genes (36):
- SRRM1 (serine and arginine repetitive matrix 1)
- SON (SON DNA and RNA binding protein)
- FGB (fibrinogen beta chain)
- FUS (FUS DNA/RNA binding protein)
- U2AF1 (U2 small nuclear RNA auxiliary factor 1)
- SNW1 (SNW domain containing 1)
- ASXL1 (ASXL transcriptional regulator 1)
- MCL1 (MCL1 apoptosis regulator, BCL2 family member)
- RNU11 (RNA, U11 small nuclear)
- PRPF6 (pre-mRNA processing factor 6)
- TP53 (tumor protein p53)
- DDX5 (DEAD-box helicase 5)
- YBX1 (Y-box binding protein 1)
- SF3B1 (splicing factor 3b subunit 1)
- PRPF19 (pre-mRNA processing factor 19)
- SNRPN (small nuclear ribonucleoprotein polypeptide N)
- PTBP1 (polypyrimidine tract binding protein 1)
- LGALS3 (galectin 3)
- SNRPE (small nuclear ribonucleoprotein polypeptide E)
- SRA1 (steroid receptor RNA activator 1)
- PPIL1 (peptidylprolyl isomerase like 1)
- SLU7 (spliceosome associated SLU7)
- USB1 (U6 snRNA biogenesis phosphodiesterase 1)
- RNU4ATAC (RNA, U4atac small nuclear)
- CD2BP2 (CD2 cytoplasmic tail binding protein 2)
- SRSF2 (serine and arginine rich splicing factor 2)
- PPM1A (protein phosphatase, Mg2+/Mn2+ dependent 1A)
- TARDBP (TAR DNA binding protein)
- U2AF2 (U2 small nuclear RNA auxiliary factor 2)
- PPP1R8 (protein phosphatase 1 regulatory subunit 8)
- SNRNP48 (small nuclear ribonucleoprotein U11/U12 subunit 48)
- DDX39B (DExD-box helicase 39B)
- GEMIN5 (gem nuclear organelle associated protein 5)
- DHX16 (DEAH-box helicase 16)
- SNRNP70 (small nuclear ribonucleoprotein U1 subunit 70)
- AICDA (activation induced cytidine deaminase)
